muscle (part 2 of 3)
Homo sapiens, Harmonizome dataset GTEx Tissue Gene Expression Profiles

A body tissue consisting of long cells that contract when stimulated and produce motion. (BRENDA Tissue and Enzyme Source Ontology, BTO_0000887)

Set type: tissue
Association: gene-tissue associations by differential expression of gene across tissues
Measurement: gene expression by RNA-seq

Low expression, continued:
MED8, ZDHHC24, CNIH2, CTAGE8, NAGK, CCDC142, RGS9, CARD11, ERO1B, TLE6, GPR162, ZSWIM6, CCDC78, SHROOM3, UNC93B1, ZNF724, RAB33B, FAM156A, UBE2CP2, ZNF518A, MEX3A, IP6K1, GAPDHP62, CD33, HELLS,
ATF7IP2, MSMO1, ARHGEF34P, WASF1, LINC00501, RNF149, ERVK3-1, SNRPGP14, ELOVL5, SNORD19, OR56B4, COX18, SS18L2, OAS3, NDRG1, CLDND2, CRCP, MON1B, IGKV2D-30, ADAP1, FBXW2, PSPN, ZNF718, FAM32A, C5orf15,
TLCD3A, TMEM35B, WDFY4, RBCK1, CCR5, IFT70B, FMO4, STEAP2-AS1, FBXO33, IL10RB-DT, POM121L10P, ZBED10P, RPL12P9, NLRP2, GPSM3, PRPS2, LRRC37A6P, CALHM6, FAM201A, RAB32, SLC67A1, MAP4K2, NIPAL2, MILR1, PITPNC1,
CEP72, AP5Z1, DSTNP1, RABEP2, SLC10A7, NME4, SLC35A2, CCL28, LINC00937, RAD18, ZBED11, FUOM, CFHR4, OCLN, CASP2, SLC52A2, CEACAM21, TRIM64FP, H3C13, OGFOD2, TNFRSF10D, NME8, ERMAP, ORAI3, TMEM156,
TMEM223, TMEM44-AS1, TRAV27, TMC6, PLCXD1, FPGT, SLC35D4, ASB6, VAV1, IP6K2, SYNGAP1, CYB561, CDK2AP2, PYCR3, TRIM4, MCTS1, SPSB2, PP13439, GLS2, CALM2P2, CBLN3, ZNF785, TRAPPC14, H2BW2, TCP11L1,
AHSA2P, SCAND3, TPGS2, PTPN9, MSTO1, CTRC, ARRB2, MIR4658, RGS2, EFCAB11, ZNF44, DFFB, IL18BP, HEXA, RAB9A, TRIM5, GMDS, BRWD3, FRMD4A, RNASEK, RNASE6, PXYLP1, LINC00877, CASP1, LRRC27,
DPPA3P1, IFNAR1, SMARCD2, KRT18P63, CHFR, CUL9, NAA38, RP2, ERP44, CCS, NBR2, INO80E, EGLN2, FRMD4B, PSPH, KIF6, H2BC20P, TESMIN, PCBP3, FAM86C2P, GUCY2D, TRAF1, DGUOK, AKT1, CD300C,
HS1BP3, ENOPH1, CCDC146, H2BC10, PRB3, H2BC18, MAEA, RPS26P52, CRYGS, TMEM91, TMEM123, DNAJA1, FAAP24, DPEP1, PHKA2-AS1, TRAV23DV6, OOEP, TBXAS1, CRYBB1, BBLN, MIR4741, SNHG9, ZNF439, CLIC1, IFNL1,
CTSZ, CAMK1, PTTG1IP, ASTE1, PAIP1P1, HULC, SEPTIN6, PPM1M, RGL1, CCL19, LAMTOR4, ZNF22, SLC37A3, TBX19, GLT8D1, SLC6A9, MIR939, IL27, DOK4, UNC93B2, IRF5, PTPN6, SLC68A1, TAGAP, RHOT2,
VMP1, URM1, IRF8, TEKTIP1, MIR4519, RUFY4, CNTROB, FBXO9, TSPEAR, HMGA1P4, TLR2, MRPL55, SCAMP5, ARHGEF5, PRR3, SCLY, ADGRE4P, GK3, ARFIP1, CSK, CYP2S1, KCTD13, ADAM8, MARCKSL1, CYSLTR2,
SLC25A53, RCC2, APOBEC3F, BPNT1, ARHGAP33, DENND6B, DDX60, APOBEC3G, MYO1F, B3GNT7, TTC7A, LAPTM5, SLC12A7, ZSCAN12P1, CDK9, PFN1P8, TOE1, CEP152, NEMP1, MIR3916, ZNF417, AKAP17A, ATP5MC2P3, CASP5, MINK1,
CTU1, SNORA5C, TMEM41B, DAAM1, CAMK4, TBC1D5, TRBV20-1, SLC25A39, CLEC11A, TMPRSS11A, CREB3, CARD16, PNKP, ERG28, PDE6B, SNX18P3, AGER, PABIR2, ALKBH6, CDT1, RAB27A, BTN3A3, HSD17B1, CDC25B, TCF7,
PPP1R21, TMEM259, ITGB2-AS1, FERP1, PTMAP4, IER5L, SCAMP4, SH2D4A, TMEM51, PARP4P1, APOBEC4, SNORD35B, PDCD4-AS1, JAML, DNAJB14, TAS2R67P, ACBD4, INTS3, C14orf119, PFN1P10, CCDC191, FNDC10, DNAJC3, RNF44, SDR42E1,
ASMTL, TMC8, PLPP5, CXXC1, ZMYND15, TRPM2, CEP15, SIGMAR1, PSMB9, AARS2, ZDHHC20-IT1, CDH12P2, PPM1N, CFL1, LIPC, LRPAP1, COPG1, SUN3, PEBP1P3, DNAJB1, CPB2-AS1, ZFYVE27, SLX1A-SULT1A3, LPAR5, CAMK1D,
UNC93B7, PITPNA, SAMD5, CSAD, CCDC90B, SIGLEC12, PLAUR, SORL1, SALL4, CEP43, KCNA3, RASSF7, CD86, IL12RB1, RPSA2, MEN1, LRFN1, KLK14, INSIG1, MORN3, TMEM263, CYP2D8P, PRKAR1B, SNORD86, TNFSF12,
TM9SF4, PSRC1, TEX264, EZHIP, SLC25A1, PHKA2, ADPGK, CD8A, ZNF816, APBA2, TMEM63A, KCNJ5-AS1, CHCHD6, GNRHR, P2RX7, PCED1B-AS1, FBXL6, STAT2, ZNF57, SLC35B4, SNORA13, DENND11, UNC93B5, STAMBPL1, SLC7A1,
TRIM14, ZFP57, TVP23C, TRAPPC3, F2RL1, NAT1, NHERF1, SSH3, ACAA1, ACAT2, ELMOD2, ERGIC3, VPS33B, GINS4, SMG7-AS1, TRAPPC2, TERC, TMEM175, CAND1, ZNF222, OR52K3P, RPL23AP10, NAGS, CAP1, PRR14,
ZNF215, ZNF410, DRC9, PHKG2, CYB561D2, RNA5SP203, SP140, NFXL1, TLR1, PLOD3, STPG2, CCDC183-AS1, SLX1B-SULT1A4, IL4I1, CUTA, MIR593, PPIAP2, CCDC74A, ITGB2, TRAV38-2DV8, NPHS1, MTMR12, NUTM2B, CUTALP, KRT8P10,
MIR210, ATXN3, ARMC10P1, ZKSCAN3, SNAPC2, KRT8P36, GTF2H2B, ZNF567, CBS, TIRAP, PGAM4, ATAD3B, KIF22, FANCA, DND1P1, SNORD83B, UBE2L4, CTC1, DNAH14, RBM6, HFE, B4GALT4-AS1, TRBV6-5, WAS, CABLES1,
MOSPD2, ZNF200, PPIL3, ZNF395, ZMIZ2, COL9A2, CNDP2, CRIP3, NMI, ITM2C, RRN3P1, ITPK1-AS1, C5, RPS7P3, FLVCR1-DT, NPM2, OCIAD2, CLEC7A, PYCARD, RPL22L1, NCAPD3, DOCK2, RPL37P1, SFT2D1, HACD3,
NMUR1, ARHGEF9-IT1, CSNK1G2-AS1, KCNK6, ASMTL-AS1, DHDDS, DXO, RPL9P33, SPINT1, GM2A, HACD4, ISG20L2, CNGB1, SAP30BP, DENND2D, AGA, ZNF837, GALNS, SLC39A3, SERINC5, PWWP2A, TRIB3, MLKL, PUSL1, CHST4,
HCK, U2AF2, ATG3, STAT6, RECQL4, ZDHHC6, ZBTB21, LINC00243, AGBL2, CELSR1, TRGV5, LPAR2, COMMD10, HPX, LGALS9, PPP1R9B, PLK4, SULT1A4, TRIM6, SNHG15, DPY19L3, TYROBP, FBXO15, NISCH, ITM2B,
KYNU, SLAMF8, FAM89A, CRLF3, C1QA, WWC1, PLK3, SINHCAFP1, CCDC166, FCHO1, SLC25A35, STK4, RPS3P2, CYP2R1, SPI1, CCDC120, TDP1, ST14, TMEM138, KMO, NHLRC3, RAB39B, CHRM3, IFITM3, COL6A4P2,
ANXA5, DEF8, DDX43, COX7A2L, DUSP6, PABPC1P7, KRT8P33, RAC2, GVQW1, ZNF561-AS1, SC5D, EEIG2, SUSD1, TTC34, MMEL1, LINC00852, NRSN2, MIR4647, TLR5, DAPK1, ALPL, MTA2, GNPTG, ATXN7L1, DCAF7,
EPOP, PARP16, ASPDH, EXOSC4, C19orf25, B9D2, OR2C1, NIBAN3, ETV7, MATK, RPL34-DT, NDST2, H2BC19P, PLD4, HGSNAT, SERHL2, ZNF37A, DBNL, ADAP2, SLC29A3, SNORD14C, CFAP410, PCSK4, IL4R, MIR4691,
NDUFAF4P1, PRKCZ, PET100, TAGLN2, HSF5, KCNE3, HS1BP3-IT1, RHPN1, LMBR1L, RGS1, SLC25A40, SNX29P2, SNRPF, PIGG, SNORD9, TMEM169, H2AC20, TPGS1, TOP3B, TRIM46, RRBP1, GOLGA5P1, MELTF-AS1, MBNL3, AGAP7P,
ARHGAP9, SERPINH1, AKR1A1, C2orf76, GTF2H2, SOX30, TGFB1, ZNF616, TNFRSF14, ODAD1, DPY19L1, RNASEH2C, LINC00426, COX6B1P5, SOX4, PCK2, GAPDHP46, P3H2, C20orf96, EVL, CNTRL, ETNK1, NAT14, TASL, LINC02908,
ZNF487, CASTOR1, PCP2, CEP164P1, NEDD8, CLEC17A, HERC6, ARSB, MIR7-1, MRI1, DUT, WNT1, PIM2, APOA2, SLC9B1, TNFRSF11A, STXBP2, ARL11, PLA2G4A, ZBTB39, OR1J1, RHBDD2, SLC8B1, ASGR2, FPR1,
STPG3, DNASE2, MCM9, TBC1D2B, TOR4A, HMGN1P3, HLA-DPB2, RPL3P7, PATL2, MIR4453, FHIP1B, RECQL5, EBI3, PAPSS1, TRAV5, LEF1, NAPSA, SSTR4, MYO6, CEP57, EFCAB13, PTK2B, FBXO4, LINC01465, TYSND1,
MIR943, CD244, RBMXL1, RAB42, FAM3C, GSAP, ZSCAN12, ZNF490, SH3BP2, CTAGE4, CACNA2D4, LYRM4, IKBIP, LINC01599, RPE, HMBOX1, CSNK1G3, FAS, WWOX, S100Z, NEIL1, NAPSB, RAB29, DLGAP3, TMPO-AS1,
SARAF, ZDHHC18, FAAP100, CCND1, MED22, INSC, H1-1, SPNS3, ZNF582-DT, TNFRSF10C, TMEM179B, RPS12P28, USP3-AS1, PTPN7, BTF3P12, ZC3H12D, CCDC15, ETF1P1, PTPRCAP, IFIT2, MOV10L1, REC8, ZNF700, SNORA3B, LYPD3,
HSD17B14, LPXN, ARHGEF35, HNRNPA1P9, TMEM229B, TRAC, TMEM79, MTERF1, COTL1, SMIM1, GNG2, SIGLEC10, ANKRD42, NEK8, DHRS12, CNPY4, NPPA-AS1, NUDT16L2P, C1orf35, PAPOLA, APH1A, ARMCX3-AS1, EEF1A1P9, SLC30A5, UNC119B,
IFT27, SLC2A1-DT, PCED1B, PIP4K2A, CYTH4, CFP, TREM2, CSF1R, RABGAP1L, CPOX, SHROOM1, OAS1, ANTXRLP1, OPN1LW, TSPAN32, TRGV3, TCTA, SNX30, PCGF3, FAM27E2, CLK2, CLDN20, NAIF1, CNPY2, SLC30A7,
ARFIP2, DEF6, HMG20B, FBXO43, NOL12, RAB36, SINHCAF, CHEK2, PSTPIP1, GNG12-AS1, HS2ST1, LSAMP, STX16, FYB1, TCN2, ZNG1E, PPA2, ALG1, BBS1, ZNF764, EDEM1, ANXA9, EPO, PAWR, LRRFIP1P1,
CD6, USP48, CTPS2, PPCS, MPND, HCN3, CDC50A, FAM27E3, DTX4, C2orf81, RTN4R, IGSF6, PDCL, SLC7A7, TYW3, ANKDD1B, THYN1, SCIMP, GOLGA8B, ADCY7, HCG4P8, ACTN1, SLC25A43, ARB2A, FAM157C,
ELOF1, TOP3BP1, CRYL1, TSC22D4, SAMSN1, IFT122, OXLD1, RASAL3, TMEM95, BHLHE22, RPA3, TYK2, LMNTD2, PCDHA8, ATP2A3, CDK10, FGD3, ABHD12B, HMGN5, BEX3, RNASE3, ORAI2, HGF, NBPF9, ENTPD7,
SRSF6, HACD2, MMP23A, C12orf43, INSYN2B, TMPO, XRCC3, UNC5CL, KCNG1, SLC16A13, ARHGAP1, NT5CP1, PDZD11, IPCEF1, LINC00892, ITGA4, RN7SK, AKAP10, GPR137, ZNF775, FIRRM, MAPK8IP3, PDIA6, LIF, GMNN,
ARRDC5, GIPR, ALPK1, CANX, VMAC, DGKA, SNORA38B, PAFAH1B2, IMPDH1, CFL1P5, RAB4B, TSPYL4, ALG1L15P, PPIL4, LINC00865, OPRL1, HMGB1P14, ARF1, STK11IP, UGCG, ARHGEF9, PRKACB, KIAA1586, RFC5, PARP14,
KRT8P39, ADAM10, TRPV4, MIR5004, HSPA8P15, DZANK1, VN1R51P, ZNF670, SF3B4, ZNF804A, BIN2, SYT17, HAO2, TAGLN2P1, MEIS1-AS2, BFSP1, FANCL, TEX14, ARID4A, RAB28, GRK3, SACK1H, RIT1, SPMIP4, HLA-C,
SAP30L-AS1, TGFA, SPCS1, AFMID, RAC3, MIR142, MYADM, NCF2, EFNA4, ERICH5, NAAA, HLA-DOA, HMGN2P28, ABI3, ARFGAP1, GPR143, ATG13, ADAM28, IDH1, PASK, ZNF782, SNX29P1, MIR4497, LSM6, NEU1,
MSR1, NTS, NDUFB8P2, HAAO, FBXL15, TFR2, CCND3, RPL3P1, CNNM2, IFI27L2, CLDN15, BEAN1-AS1, IKBKG, HLA-DPB1, ZNF563, ISG20, DNAJC17, ZNF789, PTAFR, CPB2, PLSCR2, SNRPA1, MIR1182, PAWRP1, RGS17P1,
KRT8P48, BEST4, BCL10, FLNB, CLTRN, TMEM132E, KIRREL3, SPIN1, FTOP1, RPS7P10, UAP1L1, ODAD3, ASCL2, TDRD9, GLB1L, ARHGAP30, TRGV2, MSTO2P, NUCB2, USP51, DACT3-AS1, TMEM51-AS1, TNRC18, CRACD, ARHGEF39,
LSR, PI4K2B, TIMP1, CHMP4C, PTPN22, SLC23A2, ACRV1, WBP1, NPM1P9, SLA, CDK5, ONECUT1, XCL2, SNORD48, LINC00299, XKR8, CHPF2, POLR2H, LEMD2, IFITM4P, ZNF841, SELPLG, CD46, TDRD7, CD47,
INPP5B, FBXW9, FSCN1, EED, C2CD2, FADD, LMBRD1, TREX2, PSMB10, CFB, DNAH1, ETAA1, RHBDL1, TNFSF4, HMGA1P8, EVA1B, IL10, ANKDD1A, SLC71A1, TMC3, AIF1, TBC1D10C, ERLIN1, SUSD3, PLCB2,
SRD5A1, KYAT3, PMS2CL, LOXL3, SMC1B, AGAP10P, VSIG10L, NXNL2, ARHGAP4, MIA, SNORA41, ZNF717, PIK3CD-AS1, AOAH, SELENOH, HLTF, PSME2, CD53, SRSF7, ZNF840P, ZFP14, ZNF597, TNK1, TNFRSF25, TRBV4-2,
NCOA7, SNORD83A, TBC1D30, DDX39B, POU2F2, MATN4, TPT1-AS1, PCNX2, CLN5, TRAPPC12-AS1, CNOT9, FAM27B, BRI3BP, ZNF627, YIPF2, SPN, MANBAL, JAKMIP2, KCNK13, TK2, ARMC10, AKNA, C12orf57, GNB2, MICA,
CICP27, OSM, SUV39H2, SASH3, ANO7, ALDH3B1, PIGV, PAG1, SUGT1P2, SLC6A16, GBP5, HSD17B11, MMP25, TXN, ZNG1F, MIR611, ABCB1, ZNF121, CDK12, RNU6-48P, TCAF2P1, FTLP3, TTC21A, CAPN14, PIEZO1,
GK-AS1, ZNF513, SF3B6, CGN, IL10RA, ADCK5, PUM2, DNAAF10, SIRPG, POP1, SEC11C, NFKBIE, PLEKHA8, CATSPERG, HNRNPA1P14, LINGO3, TLR6, MOXD1, ZNF263, GINS1, TRAF3IP3, CHIC2, MSH5, ZNF444, SLC24A1,
EPCIP-AS1, ATL3, STK10, RBM23, IL36A, EPSTI1, RFC1, NBPF11, CHRNA6, RANBP1, LMAN2, HDX, UBE2Q1, LINC00630, ZNF223, PRELID2, PCGF2, ZNF681, TMSB10, TTC31, ARRDC1, DNMT1, MIR4724, HSPA8P19, HCLS1,
GPR132, BATF3, FTL, UBE2J1, PHLDA2, SH3BP1, TRAV12-3, TVP23B, INVS, FREY1, RPS19BP1, ZNF182, MARVELD2, ERP29P1, ZBTB22, IL1A, BLOC1S5, BTG1, STX1B, LINC00342, PBX3, KIF20B, TRMT10B, IFT52, TMEM68,
RHOXF1, SPRYD3, KLHL2, LINC01550, WDR76, ZBTB5, DOCK8, IL18R1, KNG1, VPS28, PARD6B, RAP1B, SAMD3, IFIT3, NSUN6, B2M, NRM, RBMXL2, TBL2, RRP7BP, SNORA10, C2CD4D, THAP9-AS1, GP5, HNRNPA1P53,
TMPRSS11CP, FCGR2A, SNORA53, ACTB, C1QC, STRADA, GNAI3, SAMD15, MIR4517, REEP4, TRIM26, RUMY2, CCL3L3, JPT2, ZNF580, SULT1A3, ARMH1, HMGB1P21, ZNF277, ATAD5, HM13, DGCR2, RNU5B-2P, H2BC7, CYS1,
TMEM208, GLUD1, EEF1AKMT3, CMTM2, NKD2, CSF2RA, FGD2, TMEM165, RAD9A, CCDC28A, TOR1A, MAPK13, PSME2P2, CPNE1, RABEPK, PRSS30P, CD69, SLC4A2, DNAH6, ZNF226, LXN, BIK, TRIM17, THEMIS, ADORA3,
CA5B, PEX11G, EPS8L2, LINC00174, CCDC24, WDR86-AS1, TMEM258, RPLP1P11, ADAMTS10, TMEM167A, NUTM2G, OSBPL2, PDE6D, TNIP3, ARL2BPP10, MIR3198-2, STAP2, RNA5SP383, CPNE3, CYP21A1P, SMARCD1, SPICE1, MROH6, HCP5, DLG3,
HLA-H, PDCD4, ZFYVE28, CD52, SGPP1, TLR10, ERH, SLC2A13, RABL2B, LRRC61, DOCK5, ATP6V1C1, ARL13B, LLGL2, ZNF140, DERL2, SND1, RASSF2, CEP44, HMSD, ZNF799, MARCHF1, SLC5A9, SNORA71A, SNORD94,
SORD, SIPA1L1, CDC42BPG, CEP192, PRPSAP1, TRBV23-1, MIEF1, TMEM51-AS2, FAM221A, CD14, FAM220CP, NECTIN2, PINLYP, COMMD5, SREBF2, LITAF, KIF21B, LPAR6, SYK, ANKRD19P, AGAP4, SLC38A5, TRGV8, TSGA10, SFTPD,
ELOVL6, UPK1A, TUBB8, PTPRC, CAPN5, CENPK, PNKD, ZPBP, ACTN1-DT, ACOX3, PARP4, LAT, KLHL17, SLC44A1, EOMES, INTS14, IQGAP2, SLC25A39P1, AHR, GLIPR1, PRSS51, DNM3-IT1, FSD1, SIKE1, TSPO2,
MELTF, PF4V1, TULP2, TBC1D32, NAT9, ZNF19, DTX2P1-UPK3BP1-PMS2P11, FRG1BP, DALRD3, PTK7, MMP19, CORT, CYP4F25P, GUSBP9, COL10A1, CTSC, ITGB7, AMZ1, ANKRD31, CNNM1, TMCO4, H3-4, SEC24B-AS1, ALG1L2, RUBCNL,
OMP, ZNF260, ERI1, ZNF849P, CCDC200, PIK3R5, TMED8, TRAF2, TOX2, FCGR1CP, SLC46A1, NOL4, LUZP1, NBPF20, CD5, CASP8, H3C3, C1QB, APOBEC3B-AS1, AP1B1, PSMD9, C3AR1, SAYSD1, CETN3, GNA12,
ZNF684, FKBP14, CPNE7, HAUS1P1, ALG13, SLC39A4, HERC5, S1PR2, HESX1, LCP1, SZT2-AS1, GALE, DCAKD, ST13P20, CHEK1, RBM10, MTRNR2L3, CARMIL2, MON2, LINC00205, CD84, ACOT4, KLHDC7B, SEC62, APOBR,
MC1R, LILRA2, UBE2V1P1, EIF6, SLC22A7, BTBD19, SFXN2, GALNT6, DIAPH3, COPS7B, ZNF705A, MAST1, SRI, FCGR1A, BASP1, KTI12, MAST3, FAM157B, THEMIS2, SEC14L1P1, HM13-AS1, KLRA1P, SLC38A12, EXOSC3, SLC39A5,
TRAM1, PPP1R2P4, SP110, RINL, ACBD7, PTBP1, ECE1, SNORD14D, SLC75A1, ZNF324, TRIM27, POLE2, MCM3, ANKRD55, SEC22A, LGALS2, ABCA2, RBMX2P3, EHMT2, METRNL, RAB11FIP4, TRIM73, NBPF8, CERS5, DCLRE1CP1,
PMS2P3, COX6B2, SERHL, ANKRD44-IT1, HLA-A, INSL3, YBEY, SPNS1, FGF17, HTR6, DRICH1, BICDL3P, ZNF396, TIGIT, ETHE1, TPCN2, ZNF786, NUTM2A-AS1, HDHD3, SEL1L3, PIK3R6, CHL1, PSD4, SLC22A16, RABL2A,
GDPGP1, DNHD1, KLHL42, FICD, CSTB, SREK1IP1, ICAM5, SERF2, LRRC37A4P, RAB38, HMGCR, ATP5PBP1, MIR762, CYB5A, LAIR1, TOX, ZNF26, NSDHL, WDR18, SPATA12, C9orf43, SPTBN5, RNA5SP265, RFPL2, FHIT,
SAXO6, CPLANE2, MST1P2, PLD3, OXER1, ABHD15, CTAGE12P, IL1RAP, CCL3L1, SLC9A3, FAAH2, CYCSP34, SLC25A3P1, GATD1, VILL, PRSS53, RBM47, ZNF818P, TCEA1P4, PRMT2, QSOX2, DMKN, SMARCE1P1, FTH1P22, ZNF830,
RETREG2, CD7, KRT8P3, NPTXR, GALK2, POLD3, PROCA1, MGAT4B, TMEM218, NUP42, ARHGEF18, RAB40A, ZGLP1, SLC26A11, AP2A2, B4GALT7, DCTD, RBP5, FBXO24, SERPINB8, ZNF160, HEATR9, BANF1P1, SEPTIN11, ZNF257,
IZUMO4, SCN8A, SLC16A11, NVL, PTMS, NAGA, COLGALT1, CEL, TRIM60P18, CACYBPP1, TUBG2, ITGAX, CHKA, PIGL, HAR1A, MIR155HG, ADAT1, OR2A7, RPS6KA1, FHAD1, RHD, MASTL, GATAD1, PISD, FLNB-AS1,
AP3M1, ZNF746, SCARNA22, DNAI2, ARL6IP4, RPL7AP64, MYO1G, TNFRSF9, PTMAP1, TSPOAP1, FES, MSLN, CD27-AS1, CAD, MBOAT1, SLC22A31, GK, IFI44, IL10RB, ARL4C, PAN3, SH3TC1, TRERF1, ZNF37BP, KLRC4-KLRK1,
KRT18, SKIC2, FDPSP1, UBA52P5, SUDS3, CDC42P3, ERCC5, CHST14, H2BC14, UNC93B6, ZNF180, RASL11A, SPCS3, EDARADD, PECR, CNP, PEF1, PTPRA, PCSK7, BEX1, PLK1, ABCB9, NXT2, POFUT4, ANGPTL6,
PMS2P9, CARMIL3, LACC1, SLC2A9, EME2, CCDC13-AS1, P2RY13, ATP2B4, ANKMY1, HSD17B12, FOXP3, ZMAT3, CCDC42, CKAP4, PIK3CG, NAGPA, LRCH1, DLEC1, CEPT1, ACP2, CRIPTOP5, STK26, HLA-DMB, AP4B1, SIGLEC14,
AACS, EP400P1, TRAV8-3, OFD1, CD302, YJU2B, CCDC125, JAKMIP1, RILPL2, CICP6, IL2, PPP1R15B, UVSSA, ZNF80, SLC17A3, ARID3A, SAXO5, RPL32P3, HNMT, BTK, CCL4L1, DNAAF6, SIGLEC9, EDF1, C2orf66,
SNORA71B, CYP2D6, MT1DP, SPEF2, SLC25A14, CFDP1, CEP78, MYRF, STIM2, ZNF12, TAX1BP3, FADS2, MIR3648-1, KDM4C, CLNK, ADD3, SNHG1, YWHAZ, SLC67A2, XYLB, STRA13, BATF, ZMYM3, LCP2, HCG9P5,
TYW5, PLEK2, QTRT2, CFAP276, APBB1IP, IL11, NFKBIZ, RNASEL, CHL1-AS2, CDC6, TRBV5-4, CLEC4C, ANKRD18DP, KATNB1, MATN1, SLC15A3, MEST, TRBV6-1, FOXD4L6, C21orf58, SLFN13, ERO1A, MS4A6A, TAPBPL, RAET1K,
COL9A3, SAMD9, TMEM89, ARAP2, NARF-IT1, MAGOH, ACD, SCML4, STARD5, ALOX5AP, UPP2, PSMD10, PTPRVP, RESF1, KLRB1, SGSM2, FOS, MAGEH1, TGM1, SNAI1, DDX39A, FAM229A, SRSF10, NANS, OLR1,
LINC00339, AQR, C2orf15, RPL9P2, LINC00683, ZDHHC8BP, ALOX5, DEPDC4, HIP1R, CD27, CACNA1D, TCF25, SCAP, NCF1B, PRDM7, KIF18B, RPL28, ZBTB3, DDX60L, DUS4L, TASP1, NRG1, CEP135, PGGHG, DNASE1L2,
SLC39A12, RAB20, NUS1P2, C17orf100, CLEC4E, AMIGO2, EXTL2, APOBEC3D, UBASH3A, RNF183, TIAM1, ROM1, SLC44A3, TNFSF8, CD180, ENPP7P11, ALOX12, ABHD14B, HCG4P11, SEC13P1, FAM90A1, CFL1P1, MIXL1, BCL11A, GOLGA8EP,
HLA-J, PNP, MIS18BP1, LILRA4, FCHSD2, PPT1, LHFPL4, NMB, MGMT, TAS2R9, TMEM160, ITPA, ZSCAN5B, RIPK4, A4GNT, SAMD9L, MAT1A, CYTOR, CDC42P5, PTPRE, DEDD2, JHY, FCGR1BP, PARP11, RSPO4,
UFM1, GRAMD2B, FCGBP, MST1, LYL1, NCKIPSD, APOBEC3C, ZFP92, ZNF345, SETP20, LRRC46, OTULINL, H2BC9, MED19, ROPN1L, GJB7, ALDOC, NUF2, TPTE2P5, HIC2, CHRM3-AS2, MIR1282, PBX4, EBPL, CXXC4,
ZSCAN22, SNHG17, ZNF69, METTL4, ABHD10, LINC00265, GDI1, LAG3, SIAH2, HLA-B, BTN2A3P, ABCD4, TDP2, CCDC157, KDF1, ALG1L9P, GPER1, WDR73, TDG, APOBEC3B, GALNT3, VN1R83P, PRSS16, ANKZF1, NLRC5,
PRIM2, IGLON5, MEIG1, MAP3K8, RAB33A, SPIRE2, HLA-F, NPIPB15, AQP6, TTC3-AS1, FPR3, TUBB8P7, ZNF107, IFNGR2, ANAPC2, GHRL, FUT7, DOCK7, NPW, ACCS, VN1R105P, PLEKHO2, CHST13, ATAD3C, LAMP5,
PLEKHA3, NXF1, CLDN18, OR1H1P, PRSS27, APOL1, SNORD35A, LEF1-AS1, C19orf48P, FRAT1, CATIP, NCBP3, LRRIQ4, ATP8B2, ZBTB14, GIMAP2, LRRC63, SNORA73B, GDF7, VAT1, AMBP, LY75, PITPNM1, KCTD14, ACP6,
LIPE-AS1, PRKRIP1, IKZF1, SCAND2P, NEK6, PCNPP1, PROSER3, HPS3, ELAC1, TXNDC17, STAT4, MBD4, RFX2, DPH7, ZNF816-ZNF321P, ASMT, DLG4, FAM86FP, EEF1A1P11, TXLNA, PTENP1, GPR141, SDCBP, CDS1, DMAP1,
USP17L7, B3GNT9, TMPRSS9, SARNP, SNCA, PAQR7, LINC00939, GPR55, CTAGE15, UNK, CLDN16, PRH2, MIR210HG, ZNF831, JOSD1, SCARNA5, SFXN3, KNDC1, RAB3D, NDST3, SHOC1, TAS2R10, TSPAN16, DNAJC14, COL18A1,
TCIRG1, GRIPAP1, ANTKMT, HAVCR2, CCDC30, SPTLC2, TPM4, BICDL1, CDRT15P1, TBCA, STX5, FAM193B, AMDHD2, ITGB3BP, CHL1-AS1, ERICH1, VPS4B, CRB3, BSPRY, TSEN54, SEC14L4, HLA-DPA1, COX10-DT, NXT1, GSDMD,
CICP3, LINC00907, TRBV5-6, XXYLT1, CCNA2, IGSF9, GCNT2P1, ZNF22-AS1, ZC3H12B, RDM1, SCN10A, PLA2G7, SLC23A3, SOAT1, SDHAP3, KIF11, ERLIN2, GADD45B, PIP5KL1, PYGL, MAML3, SNORA7A, SYCE1L, ARR3, TRAV13-2,
ACP3, CORO7, MIR2277, YWHAH-AS1, BRAT1, ANKRD18CP, AP1S3, RAP1GAP2, LILRB4, FAM13B, NRROS, PCNA, EFHC1, NRG3, GLOD4, CCR1, CCL5, TACC3, MIR1285-1, GARIN4, SLC49A3, ZNG1C, FAM201B, EVI2A, CIB1,
ENO1P1, ATG4B, CELA1, NTN5, DDX55, PMVK, PAQR5, FAM91A1, POU5F1B, LINC01619, RUMY4, TM2D2, TH, ING3, ZNF165, DCLRE1B, HAR1B, MAP3K1, ZNF624, NRGN, RWDD2A, TRGV10, GSDMB, LRRC37A3, BRCA2,
ZNHIT1, CETP, KIF26B, ZFTRAF1, CIAO1, ATP6V1A, LSM7, ERCC8, INHCAP, NCF1C, CASC16, SLC23A1, GTSE1, LRRC57, TEPSIN, OR52B5P, SLC25A29, H3C8, KCNAB3, CD19, PROZ, CELSR3, LRRC75B, NTN3, NINJ1,
TRIM31, TMEM232, CCR7, TNFSF15, ODF2L, STIL, TRAPPC1, COQ4, MEX3C, H3-3A, ZNF235, LFNG, CHID1, ACER3, KCTD11, SLC35H1, ALG5, DYNLT4, OCEL1, TMEM139, EMID1, INTS4, RNFT2, HPS4, EPHB2,
TMIGD2, SNORA4, BTNL10P, TTLL2, RPL39P36, SLC35G5, NLK, TMCO6, SERPINB9, VASP, MFSD12, TTC5, TAC4, LIG1, MIR941-1, GPRC5D, ANG, TRPC6P1, PLCG2, DIPK2A, NCLN, SLC4A8, BTF3P6, TRBV19, GGH,
GEMIN6, TMEM67, CXorf38, ZNF888, CSTF2, KLRC2, PGM3, DCST2, PM20D1, RPS27AP2, FANK1, ARL6, PQBP1, INAFM1, PRPF38A, TRIM35, SLC8A1, EXOSC1, SFT2D2, ZNF346, E2F7, ACAP2, CETN2, PIGCP1, CD3E,
SLC5A2, MUC12, APOC3, PEX16, HIGD2B, FASLG, SPDYE1, SPPL3, GOLGB1, CHD3, MBOAT4, H4C16, PRKD2, IRF6, SNORA5A, APOA5, PIK3AP1, GRAMD1C, NSUN5P1, PHLDB3, LRRC19, RNF207, LMTK1, METTL14, B4GALT3,
SOCS3, HNRNPA1P40, H4C12, UNC93B3, TAFAZZIN, SH2D2A, NBEAL2, M1AP, SCN9A, GCNT1, SNORD88C, SEC24D, CCNJL, SLC67A1-AS, LMNB1, BAALC-AS2, SEMA4C, SIRT7, FMNL1, CDKN2B-AS1, SPTLC1, VWA5A, RBMX2, TTLL13, MS4A7,
ZNF692, MIOX, ADAMTS14, CCDC183, ACP5, SLC39A12-AS1, TSEN34, TMEM222, SNX11, RYBP, ATXN2L, CLMB, SMG9, SLC35D3, BCRP4, PLTP, AIM2, LY96, POLR2K, ORMDL1, CREB3L2, SLC17A5, NIPAL3, SELENOT, PDZK1,
TRIT1, NUP62CL, GPX1, TMEM187, DNAJC10, RAB13, TTC3, TUBBP5, SFXN1, CD300LB, DPY19L2P1, CIMAP1C, B4GALNT4, KRT10, NRTN, HSPA7, DDX5, TEDC2, SNORA65, RBM14, MED29, CCNC, BLNK, POT1, APTR,
RPS7, MDGA2, MGAT4C, PHF6, SNORD14B, GRIN3A, CHTF18, PDLIM2, CHST12, SPHK1, MIR181A1HG, TTC16, C5AR2, EIPR1, NIPA1, RPL21P3, TMEM141, CD2, KRT8P45, MYO1D, P2RY12, CXCR4, OGFR, LINC00886, ANKRD49,
ZMYND19, NFE2L3, DPY30, CLSPN, WDR17, MPLKIP, CRIP1, TMEM161B, CCL4, PRMT2IP, GFRA2, C2, RTKN, ZNF767P, TMEM115, ICAM4, RUMY3, G6PD, INTS6L, GTF2F1, RALGPS2, COPZ1, RIMS3, TRAV20, PIGC,
BIRC5, OASL, ERV3-1, TTLL8, DYRK4, HEPH, MATN1-AS1, CFAP54, GPM6A, RAVER1, MAP7, BCRP1, MATCAP1, BCL7C, CD72, TNFAIP8, ZAP70, PLCB2-AS1, CTSA, SCARNA2, DEPDC1B, CD48, DPYD, BNIP5, RPS7P11,
BMP8B, AGAP14P, ARL5B, OVOL3, TMEM144, MEF2B, SKAP1, FBXO22, WASHC2FP, SNORD16, ZNF669, TAF1C, FZD2, SUZ12P1, NONOP2, CDCP2, HELB, FAF2, TVP23A, FBXW4P1, CICP22, ATXN7L3, SDK2, CLCF1, TMEM45A,
PRKAR2B, GBA3, WAC-AS1, GNGT2, KIF4A, MTAPP2, CDYL2, RPL3P6, RAPGEF4-AS1, AGGF1P1, CTAGE9, ABCB8, CXADR, ARHGEF19, CYCSP52, FER1L4, STRA6, NUS1P1, NSUN5P2, AP2S1, GAS2L3, U2AF1L4, ZCCHC18, PTBP3, ZNF655,
CIRBP-AS1, TEX9, FAM76B, RPS18P9, FBXL20, GOLM2, FCRL6, KRT8P47, ALG14, SCARNA12, ACAD10, CACNB2, POLI, SH3BGRL3, SLC9D1, DNAJC5, SHKBP1, BEST1, CYSRT1, MARCHF10, MBTPS1, CCND2, MIR3934, ABCC10, ZNF468,
ITGAL, LTB, PDE8A, LGALS3BP, GPHA2, LETM2, OR52D1, SARS1, HLA-L, PFAS, SYN1, GNL3LP1, CCT4P2, CALY, MTMR11, C11orf21, SPACA5, KIF23, SGSH, GPR180, FER, SYTL5, PEX26, AZIN1, ZNF28,
CBLN2, CYP51A1, OSGEP, ARLN, SIGLEC17P, SECTM1, CCDC102A, LHPP, SRGAP2, SNORD15B, FAM3A, PDCD1, ARHGEF19-AS1, ZFP41, UPK1A-AS1, EIF5A2, TRIM74, KRT8, CEP162, NIBAN2, POLM, SCARNA13, PSMG3, PLA2G6, LINC00887,
PAPLN, GNAI2, CEP290, DDX50P1, RCBTB1, PTGS2, ZNF155, WDR64, FSCN3, TREML1, BOK, PRKXP1, MRNIP, REPS1, HLA-G, GNG7, SCG5, TNPO1P1, CTSS, RFX1, LRMDA, BGLAP, ALOXE3, MCRIP1, C3orf38
